CREM (human)
Homo sapiens, Enrichr library TRANSFAC and JASPAR PWMs

Set type: genes with a predicted binding motif of a transcription factor near the promoter
Resource: http://jaspar.genereg.net/html/DOWNLOAD/

Genes (661):
FZR1, BOP1, POGLUT1, UBR4, MON1B, HSD17B7, EBF4, AXL, NKX2-8, FUT7, SLC9B1, DBNDD2, SAP25, BNIP2, RUNX3, SLC43A3, INSL4, SPIRE2, TTC28, IMMP1L, IL23A, DGCR6, PCM1, ATG14, SLC6A6,
CINP, ATXN1L, CHAC1, SEC22A, MSL3, JUN, NECAP1, NDRG4, HLA-DQB1, BASP1, MRPL54, KCTD15, RHOQ, CALCRL, PRB3, KITLG, ATP5ME, MTRNR2L4, USP36, LRRN1, TIMM10, GPR108, VEPH1, UBLCP1, ORAI1,
GTPBP1, ZDHHC16, ATP1B3, IQSEC1, LTN1, SLC28A3, P4HB, DDX17, CMIP, OTX2, RBM22, ZNF565, PPIL4, LIAS, ZSCAN2, CLDN15, ZNHIT6, ZNF512, LNX1, TCF21, C4orf33, TBC1D17, WASHC5, HOMEZ, PHYH,
RPS28, SLC17A2, FLACC1, FGFR4, TAC1, PRND, SLC38A4, ZNF148, NKX3-1, CYP51A1, CCZ1, THAP8, GJD4, COA4, EFCAB7, UGT2B7, FIBP, GSTA5, MRPS15, FMR1NB, SGK3, PLSCR2, RNF114, DUSP1, MVK,
WDR5, PRKAR2B, TDG, PTGER1, FXYD1, APCDD1, SEC14L1, CLMP, ZNF620, CES5A, DXO, DNAJC16, NRBF2, APBA3, TEAD1, HNRNPH1, TRIM45, RING1, ZMAT1, INF2, GH2, SPTB, ARIH1, PITX2, RBP5,
TIPARP, GCM1, CCDC154, FCHO1, CDC37, SYNC, TGFB3, DACT2, ITGB3BP, RNF157, C12orf60, MBD3L1, TFAP4, C19orf48P, MCTS1, ZBED3, C10orf105, PPIG, C1orf216, CXorf38, NFE2L2, ZNHIT2, DIP2C, TRIM44, PDK1,
KCTD20, DHX29, CCDC175, LRRC49, NCOR2, TM2D2, ARPC5, SAR1A, ABT1, UBB, GLRX2, SLCO4C1, DUSP23, CDO1, CALCB, INIP, CELSR3, NSMCE3, ATG5, RPL34, B4GALT2, CLPTM1, DYM, SLC13A3, ISM2,
PSMB4, NCOA7, SKA1, MAGEA6, C6orf136, CALCA, MRPS33, CHD3, RBBP8, LYST, PDAP1, MRPS30, LIN54, ST7L, DIAPH2, COA6, PRSS3, CSH1, GNA11, C4orf46, SSBP1, PPP1R16B, FBXW7, C12orf43, CWF19L1,
CHD1L, CRABP2, FMC1, DCUN1D5, SLC22A17, KISS1, TTC13, SPRED2, EBF1, UBE2T, PIK3C2B, FBXO11, MEIG1, GALNT10, NBEAL1, PHB2, FAF1, SPG21, CLK4, USP14, KCNH1, RFWD3, HDLBP, SERINC4, BLTP2,
RFC2, PLAC9, MUC21, XAB2, PCSK9, CLPB, ADGRA1, DLK2, POMT2, ALX1, NKAPL, MCTP2, COQ5, POMGNT1, VCY, ACP7, GAS6, KIN, F2R, RHOD, GSTA2, MAGEA4, NEDD4L, DIO3, IL4I1,
ZC3HAV1, USP54, DDX53, SYPL2, RALGDS, ECHS1, SLC35F5, VCPKMT, ZNFX1, HTR1D, ZNF76, CLSTN3, APLF, ANKRD26, CR1, CHMP4A, ZBTB11, OTUB2, C17orf107, TSPAN31, FOXL2, ARIH2, B3GALNT2, BRDT, SOX14,
PAX9, CALR3, DENND1B, VPS37A, SIAE, NMU, CDH23, ALDH3B1, CNOT12, MCHR2, PTCD1, HBEGF, LMOD2, REV1, AMIGO2, PALM2AKAP2, ACSM1, NALF1, GPAM, NR4A3, TBC1D28, RAN, SYCP1, MME, ACAT2,
CEP170B, EIF4E3, NIM1K, SEH1L, SERINC5, ELP4, TRAPPC6A, WIPI1, RANBP9, VDR, FAM229B, KLHL12, SLC8A3, CXorf51A, TACR1, FBXL17, NAGK, ADCYAP1, KNL1, CCDC85B, PPARD, CEP78, RNF141, SERPING1, DCPS,
UBA6, TMEM256, HSPA14, NAV2, UBE2J1, CLDN14, RTBDN, REDIC1, EXOC6B, SP140, GPT, TMUB2, THEMIS, ISG20L2, TARDBP, RPL13A, JDP2, ZNF432, AVPR1B, NIT1, ABCB11, TRIM52, FAM76B, FGF18, GK,
WWTR1, SLC24A5, COL20A1, SF3B4, RPL9, PSMB9, CDK16, TRIP10, AHCYL2, ZBTB20, ZNF787, MMP1, SGTA, COX8A, TEN1, PCED1B, PPP1R10, C18orf32, RNF40, FOXO4, SLC10A3, BCKDHA, C22orf42, EMP2, TSR1,
SSTR5, TUFM, GORASP2, MTHFD2, HEATR1, NKX2-3, PRKAR1B, SEC22B, COL12A1, ASAH1, NUCKS1, CCND2, LSP1, RPL11, OXNAD1, HIC1, RPS27, SBK1, ZFR, TSNAX, TDP1, IRF2BP1, CALM1, PTPRN, CTBP2,
CHTF8, RTN4R, SMARCAD1, TMEM201, ZMPSTE24, NR4A1, SIGLEC8, PTOV1, THRAP3, ODC1, LYRM1, STN1, NDUFAF4, GPRC5A, TTF1, HIP1, GRP, PTAR1, PAFAH1B1, LSS, CALD1, BUD31, NOL11, TACC1, CYREN,
TMCO6, CCDC171, GCFC2, TCF3, KHDC1L, DNAJB12, CEP15, ABHD6, PRKCE, NOAZFP, SLC27A6, CASP14, GRPEL1, PNLIPRP2, COX18, IDH3G, ULBP1, GNRH2, SEC22C, GPATCH2L, NUP98, MFSD12, TPBG, SPATA2, IFRD1,
KRTAP5-3, RGL1, VCY1B, BTG1, ZNF684, LRRC75B, PGGT1B, CHD1, RASD2, WDTC1, IBA57, SOX30, RIOK3, COA3, H2AC6, NPLOC4, FBXW8, PARD6A, PATJ, ANKRD53, FBXL7, ARL2BP, MAGEC1, EED, SDC4,
PHF7, PRDM6, MRM3, SULT2B1, GGA1, ELP2, VIP, PWP1, PLGRKT, CASS4, MAFG, KRT35, VAPB, FOSB, TENT5A, NAMPT, ZNF566, PPM1M, NDUFS8, NAA80, PARN, WNT10B, RNF19A, TRIM22, AUP1,
POLR1F, NEK11, USP8, SH2D4A, ZNF446, DEPDC7, OCIAD1, PRPH2, ADAD1, FBLIM1, KRT79, NSD3, GBX2, BAP1, GUCA1B, PTP4A1, MADD, HOXD8, LRRC34, WARS2, C1orf74, FAM135A, ST8SIA2, COMMD4, ROBO3,
HES4, GH1, A1BG, RPL21, TENT4B, TBC1D26, SPOCK2, INTS2, OGDHL, ZBTB14, SET, AGPAT4, RGS2, NASP, EMD, PMVK, DOK3, HPD, LOC100131801, SLC12A2, PRKCZ, TRIM33, SAT1, FOXL2NB, NEK5,
ARCN1, PABPC1, CARD14, LCLAT1, APCDD1L, LRRC8C, HSPA9, CLMN, DMWD, IPO5, MYL12A, CPLANE2, MYLK2, EDARADD, C2orf66, ENSA, UBIAD1, NDUFS5, LRRC24, ACP2, CASP9, RPS6KB2, LPAR3, KDM2B, DNAJB11,
CUL4B, TFPT, TMEM179B, FN1, ADAM9, ZNF823, DPH3, ZNF410, ZNF511, FIGLA, TECPR2, CPNE9, PCNT, MORF4L2, TUSC1, ALLC, C1orf174, ISL2, ZDHHC20, IRAK3, HYAL3, FAM8A1, PAK6-AS1, CBX4, NDUFS2,
HDAC5, TMEM242, ZNF331, CDKN2A, SIGLEC9, USP3, OLR1, PLCD4, SOD2, CDNF, RRM1, SNX33, HDAC4, SGSM2, DONSON, CAPN3, EXOSC10, CEP70, TRAPPC4, TRMT112, OXSR1, FBXO48, SYNPO2, CHIC1, PTDSS1,
SCMH1, NKX6-2, EXOSC5, CHMP1B, INPP5D, PRPS1, BLOC1S3, ARV1, CD248, ICA1, DCUN1D3, USP22, DMTF1, RPH3AL, POLI, C1GALT1, GSTA1, ISG20, CHPT1, PIGB, FGFRL1, RAB7A, CACYBP, RNF170, RAB30,
DEFB4A, GUCD1, HYPK, FAM167A, ZNF713, LDLRAD4, AHCYL1, PEG3, GNAS, KIF11, ST6GALNAC3
